Organism: Mus musculus
Source: Enrichr library ENCODE TF ChIP-seq 2015
Set type: target genes near binding peaks of a transcription factor in ChIP experiments
Resource: http://genome.ucsc.edu/ENCODE/downloads.html

Genes (1999):
C530005A16Rik, Asah1, Cldn12, Taf1b, Rnf7, Zdhhc9, Zfp14, Ecd, Tspan6, Nsmce2, Eef1d, Dnpep, Ncbp1, Cfap61, Bbln, Ost4, Colgalt1, Lamtor3, Faf2, Mars2, Slirp, Ghitm, Zfp932, Psmd2, Dcaf1,
Zfp457, 0610040B10Rik, Gss, Ccdc57, Zfp719, Pdcl, Dusp23, Aatf, Ogg1, Rars2, Taf4b, Npm3, Ilkap, Tax1bp1, Ndufa3, 6530402F18Rik, Zfp319, Zfp560, Triap1, Atg16l1, Ostm1, Rpl8, Zfp3, Lnpk, Pip4k2c,
Vps33a, Yrdc, Mtch1, Cdk20, Ppp1r35, Rnaseh2c, Rbm14, Mrpl20, Ndufa7, Taco1, Vkorc1, Rfc4, Oxnad1, Gmppb, Dph3, Golga3, Fbxw9, Dusp19, Apba3, Osbpl2, Cars2, Zfp780b, Dync2h1, Clasrp, Ndufaf8,
Secisbp2, Slc35b2, Mrpl34, Gtf2e1, Znhit2, Tfcp2, Npc2, Pole3, Eif4h, Prmt7, Mmachc, Fam20b, Trmt44, Panx1, Zfp329, Samd8, Fem1c, Yipf3, Suz12, Lancl1, Usp16, Ikzf5, Ttf1, Copb2, Nfya,
Cep250, Snhg26, Eya3, Ccdc124, Mms19, Topbp1, Wdr20, Med8, 4632415L05Rik, Slc9a8, Gle1, Sc5d, Tbcc, Tbc1d31, Cyb561, Chid1, Nup214, Hectd3, Mtrfr, Klc1, Cnot3, Elob, Kars1, Nip7, Daglb,
Sdhc, Dhfr, Ddx47, Rbis, Zscan22, Mrps33, Nudt22, Timm23, Tmem9b, Dnase1l1, Timm22, Mrpl35, Rbm12, Coq3, Psen1, Abhd8, Zfp120, Lekr1, Rpgrip1l, Kif3c, Hexa, Nagk, Med29, Rpl23a, Rpl7a,
Slx1b, Hikeshi, Letm1, Lrp11, Polr1a, Srp19, Trp53, Nup42, Plk4, Rpl9, Tmem179b, Trip11, Neu3, Rnf41, Ccdc62, Esd, 5430416N02Rik, Mrps34, Cand1, Anks3, Mtmr10, Phaf1, Clk4, Sass6, Rbm5,
Kif22, Arf1, BC029214, Otud7b, Borcs7, Pip4k2b, Zfp882, Adck1, Gstcd, Cpsf7, Ccdc167, Nup43, Snhg16, Dffa, Pfdn1, Snx29, Ovca2, Clstn3, Ecsit, Poc1a, Lats1, Snx12, Zbtb17, Dolpp1, Srprb,
Sfxn5, Ero1b, Golm2, Dda1, Tmem94, Gnb1, Ccdc191, Ahdc1, Chac2, Fyttd1, Adat1, Rpl10, Puf60, Acap3, Ccpg1, Psmb4, Tpp1, Rnaset2b, L3mbtl2, Slc15a4, Clk2, Ints1, Arb2a, Elavl1, Stradb,
Psmb6, Zzef1, Hus1, Ddx5, Hic2, Zfp81, Mier1, Atg5, 1110004F10Rik, Tmem115, Kat14, Golga2, Tnfaip1, Cyp4f13, A330069E16Rik, Ppp2r5d, Alg1, Rint1, U2af1l4, Eif1ax, Mrpl27, Snf8, Kctd2, Polr2g, Zfp623,
Gusb, Unk, Cnbd2, Dynlrb1, Washc4, Srsf4, Smndc1, Chmp5, Prmt5, Mpz, Mob1b, Slc25a19, Rhobtb2, Vwa8, Smarcal1, Arf6, Pcmtd2, Glmp, Polr2i, Dus2, Ptcd2, Dhx8, Sltm, Ppp4r1l-ps, B3gat3,
Pogk, Atp5po, Sdf2, Zbtb44, Ufm1, Trerf1, AA543186, Tmub2, Grk5, Rnpc3, Dhx37, Eps15, Gipc1, Scaper, Clcn7, Zfp451, Nr1h2, Ptdss2, Zfp280c, Ublcp1, Zc3h15, 5530601H04Rik, AI413582, Stoml1, Mtg2,
Ccser2, Crnkl1, Ino80b, Dpp9, Abhd14b, Krtcap2, Siva1, Eef2, Zfp874b, Hemk1, Zfp940, Gm2093, Frat1, Gm16062, Swsap1, Snrpd3, Galm, Rbm8a, Gas2l1, Gcc1, Bclaf3, Stk10, Ttpal, Acbd6, Slc25a20,
Ndufab1, Habp4, Zfp54, Atp5me, Fbxl6, Prkar1a, Nfxl1, Wdr74, Mrps14, Ccs, Ormdl1, Zfp772, Ylpm1, Smarca2, Dmac1, Zfp58, Ipo8, Pls3, Rrp9, Vcpip1, Cox5b, Men1, Rpl15, Rnf8, Ccdc88b,
Upf1, Tmem260, Dvl2, Poll, Apoo, Mok, Ccdc137, Pigh, Rpusd2, Cab39l, Ccdc174, Traf2, Fbxl12os, Knl1, 2310022A10Rik, Zfp869, Vps29, Hgh1, Drg1, Cbx8, Nup205, BC030867, Dmac2, Dgcr8, Strap,
Snrpg, Aasdh, Uqcrc1, Blzf1, Neu1, Ralgapa1, Palb2, Dnaja3, Cblb, Prrc2c, Ubap1, 2410012E07Rik, Stx6, Lpin1, Ralgapa2, Pdia4, Proser1, Espl1, Cdc45, Plgrkt, Slc35a5, Gm14325, Sdf4, Psme1, Eif4enif1,
Nde1, Gtf2h5, Gbf1, Smim20, Ddt, Lin52, Atad5, Ago3, Mllt11, Atp5mf, Spg7, Kctd21, Snx16, Mvb12a, Eef1akmt2, Osgep, Tgoln2, Lrrc58, Elf1, Rpn1, Ess2, Atad1, Psmc3, Timm10b, Wdr73,
Fam174a, Syp, Thumpd1, Smad2, Zfp322a, Ift22, Papola, Xrcc4, Atp6ap1, Pus1, Sh3gl1, Mphosph6, Cetn3, Psmb2, Pgbd1, Sec22c, Abhd1, Ppan, Nrros, Mir713, Rufy2, Suclg1, Pdf, Trappc3, Zfp445,
Slc9d1, 2410004B18Rik, Rnaset2a, Rexo1, Mtfr1l, Cenpe, Senp2, Grn, Ttll1, Naa38, Mob1a, Kantr, Limk2, Arsg, Zbtb33, Exosc1, Xpc, Vti1b, Cnpy2, Ebna1bp2, 4930426L09Rik, Akap10, Gins1, Cbr1, Srrt,
Crebl2, Hibch, Zfp707, Zfp764, Ndufaf5, Ube2l3, Nle1, 1810044D09Rik, Eral1, Emd, Porcn, Fbxo45, Nhp2, Sppl2a, Cep57, Elp2, Nprl3, Coro1b, Cntrob, Eif3i, Cmtr2, Fam149b, Prpf19, Slc38a7, Kdelr3,
Hyou1, Pkmyt1, Gtpbp8, Foxk1, Ptpn11, Rnu11, Sir2l1, Arf5, Prkci, Khnyn, Czib, 2310011J03Rik, Dip2b, Xrcc6, Med26, Mrpl37, Tprn, Emc4, Zfp830, Ift172, Pold3, Obi1, Zcchc9, Exosc8, Trmt61a,
Slc2a3, Rad52, Zfp715, Atat1, Chmp6, Snrpc, Ndufb10, Xpo4, Ndufa6, Mrpl9, Rps17, Grap, Them6, Maip1, Mcoln1, Timm8b, Prdm4, Cbs, Smug1, Ube2w, Zfp438, Alkbh7, AI597479, BC020402, A730017L22Rik,
Mvp, Rad9a, 2810047C21Rik1, Zfp595, Srsf3, Cd2bp2, Abhd17a, Parp11, Helz, Rbm41, Cnot11, Mief1, Mrps26, Galnt10, Mcm3ap, Dhx36, Mmaa, Csnk1g3, Lrrc27, Sec13, Abl1, Hspa5, Dtx2, Dcaf7, Tbcb,
Poldip3, Yipf4, Pbdc1, Tmem128, Timm8a1, Fkbp15, Ergic3, Med1, Zfp41, Zng1, Nop56, Ccp110, Tor1a, Ighmbp2, Tpp2, Pgam5, Amdhd2, Tmed5, Nol9, Thap6, Rbsn, Pigb, Lmnb2, Riok2, Atxn1l,
Haspin, Cep41, Atp2b4, Trnau1ap, Ccdc22, Slc67a1, Wdr18, Prelid2, Zfp971, Ssna1, Commd4, Mrpl24, Parp6, Nfrkb, Wdr24, Gpatch2, Ipo4, Htt, R3hcc1, Usp21, Ruvbl2, Spc25, Mlst8, Med24, Tmed10,
Qars1, Ints3, Utp11, Rps27a, Scaf8, Ubac1, Xlr3a, Armh3, Mcph1, Leng8, Washc1, Tbc1d10a, 1700065D16Rik, Alkbh6, Suclg2, Cript, Cox4i1, Mlycd, D2hgdh, Zfp954, Ctcf, Cog3, Uvssa, Cept1, H2aj,
Zfp82, Nudt18, Nme6, Cdk10, Etv3, Gmppa, Mecp2, Sars2, Msantd2, Rmdn3, Raf1, Cpne1, Zdhhc4, 4930473A02Rik, Zfp51, Ss18l1, Zfp317, Shcbp1, Selenok, Upf3b, Cse1l, Parp2, Hif1an, Gabpb2, AU019823,
Taf12, Rab5a, Cdca2, Emc1, Arl2, Rer1, Stx16, Hcfc1r1, Pgap3, Kif15, 2810029C07Rik, Slc35f6, Ccdc66, Wrap73, Stk4, Slc41a1, Lypla1, Dlst, Efl1, Prkcsh, Smarcb1, Fbxo6, Zbtb3, Hexd, Eif3g,
Tfb1m, Ndel1, Tysnd1, Map3k11, Taf9, Rnft1, Asph, Tradd, Lrr1, Cox18, Bckdk, Impdh2, Inka1, Pqbp1, Csnk2a2, Snhg17, Kansl2, Tmem101, Mon2, A630066F11Rik, Emg1, Pacrgl, 2610507I01Rik, Nol6, Acad8,
Sel1l, Ccdc97, Ippk, Gm20604, Inpp5k, Slc25a3, Arfgef2, Aacs, Rsrc2, Brat1, Zfp128, Tmem208, Zfp846, Pggt1b, Pex3, Gtf2h4, Spa17, Rbm42, Cherp, Ing4, Dele1, Trim32, Gpbp1, Ubl5, Polr3k,
Mrpl11, Creb3, Zfp770, Mageb3, Polr1c, Prelid1, Prr14l, Nisch, Prim1, Polr3d, Med12, Mrpl50, Vps13b, Stx12, Manbal, Surf1, Coa4, Ubiad1, 1110059G10Rik, Lrp10, Uck2, Actr2, Hnrnpc, Csnk2a1, Fancb,
Stambp, Rpl29, Rfk, STRA13, Ap1m1, Fbxo47, Ufsp2, Polb, Sumf1, Spcs2, Slc25a44, Fam32a, Araf, Tmem161b, Glg1, Atrip, Rsrc1, Ankle2, Rrm1, Drg2, Hlf, Fibp, Atp6v1c1, Cpap, Pepd,
Abcc5, Polr3b, Bud13, Mgrn1, Mrpl38, Nop58, C2cd3, Traip, Fubp3, Immp1l, 2210408I21Rik, Cep128, Tbck, Supt6, Ogt, Cfap298, Tmem242, Tinf2, Zfp784, Pphln1, Zfp689, Uqcc5, Mmab, Znhit3, Rnf13,
Erf, Letm2, Helq, Nckap5l, Bcl10, Ints11, Urod, Smc2, Smim7, Pnkp, 4833439L19Rik, Haus7, Pelp1, Rps6kb1, Fnta, Mycbp, Tbl3, Naf1, Mecr, Sympk, Map2k1, Kpna4, Nek9, Erp44, Praf2,
Entpd7, Ube2b, Ift52, Mtf1, Asrgl1, Aimp2, Zfp229, Fcsk, Zfta, Rpl3, Ctr9, Clpp, Papss1, Pak4, Fra10ac1, Zbtb48, Gpt2, Pisd-ps3, Toe1, Mir5122, Mospd3, Cfap119, Cul2, Smim14, Sar1a,
Ddx1, Pabpn1, Tyw5, Grpel2, Asnsd1, Cyp4f16, Pmpcb, Zfp94, Snx18, Paics, Ptpra, Snap29, Hars1, Slc66a1, Lrmda, Pisd-ps1, Rpp30, Rexo2, Vps52, Plekha4, Ogfr, Ppcs, Med16, Dcakd, 2300009A05Rik,
BC022687, Dmac2l, Tubgcp2, Nono, Zbtb24, Ano8, Tpra1, Ikbkb, 2210016L21Rik, Vars1, Elovl1, Il11ra1, Dnajb4, Pin1, Dnajb13, Snhg7, Aph1a, Aptx, Rad23a, Tacc3, Selenoh, Thoc1, Fbxo38, Immt, Dennd1c,
Fam89b, Sf3b3, Eftud2, Mrpl54, Uxt, Pigbos1, Dynlt1a, Mfsd8, Denr, Uchl3, Pfdn2, Myl12b, Sec24b, Crtc1, Lin7c, Echdc1, Wdr7, Pcna, Dpp3, Alkbh1, Cog7, Rbm28, Wac, Pms1, Dnaaf5,
Coa6, Med18, Zfp598, Abraxas1, Hdac10, Sbno1, Arhgdia, Zfp959, Arhgap30, Vrk3, Vezt, Rab18, Imp4, Zfp24, Dnaaf8, Zfp617, Psmd4, Nudt1, Ddx28, Pole4, Adamts10, Dhodh, Idh1, Csrnp2, Exosc2,
Oaz2, Faf1, Zkscan5, Zhx3, Spty2d1, Tsr3, Ik, Tug1, Idh3g, Zfp449, Kifap3, Usp5, Nup93, Cdc42bpg, Tmem201, Mrpl3, Wsb1, Os9, Eif2b3, Tmub1, Nudt16l1, Kifc5b, Trub1, Patl1, Zranb2,
Rab33b, Scamp3, Dmwd, Ddx56, Spring1, Alas1, Mrps17, Chm, Tuft1, Pcyt2, Rac1, Zswim3, Letmd1, Rnasek, Slain2, Cenpn, Usp4, Nudt16, Ttll9, Cops8, Akap1, Pigt, Timmdc1, Axin1, Ints9,
Ppif, R3hdm4, Ints10, Gdpd1, Ntaq1, Orc4, Fbf1, Rpl18a, Odf2l, Phka2, Cwc25, Dcps, Rrp36, Natd1, Tfam, Ddb1, Gpank1, Zfp277, Atf1, Zfp235, Pigq, Malt1, Gps2, Nol12, Zfp655,
Apex1, Trap1, Retsat, Arf4, Ythdc1, Polr2k, Rps13, Ercc6, Dcaf5, Ezh1, Hspbp1, Utp20, Saal1, Ap3b1, Pafah1b3, Cdk4, Smg8, Iqcb1, Herc2, Pptc7, Ears2, Aars1, U2surp, Crk, Pip5k1c,
Zfp266, Sec61a1, 3110056K07Rik, Isy1, BC017158, Tecr, Mast3, Exoc4, Nsfl1c, Pigo, Lamtor1, Mrpl46, Kiss1r, Gpsm3, Klhl12, Utp25, Mga, Edem2, Gm16023, Fam98a, Zfp389, Atp5mj, Pts, Gtf2h3, Atp5f1c,
BC053749, Sugp1, Nubp1, Sf3a3, Setx, Ndufb11, Adck5, Nol8, Ap1s3, Usp40, Srrd, Nutf2, Ccar1, Rad54b, Aaas, Abcd4, Zfp943, Mdm4, Ssh2, Eme1, Pou2f2, 2610005L07Rik, Prcc, Ncoa5, Atp5f1e,
Ap2m1, Maf1, Psma5, Ndufv1, Dohh, Nr6a1, Snrnp70, Snx11, Gpaa1, Cdk5rap3, Mrpl21, Zfp397, Wipf2, Tnfaip3, Utp23, Zfp952, ADSS, Fam50a, Atxn10, Serac1, Rfc1, Cbr4, Clpb, Zfp958, Rnf187,
Ppp1r11, Ccnt1, Mettl17, Micos13, Pgrmc1, Afg3l2, 9130401M01Rik, Acox1, Aldh3a2, Sra1, Piga, Mmut, Zfp738, Atg12, Slc35e1, Ap3s2, C030006K11Rik, Med9os, Tstd2, Stk25, Mapk8ip3, Zfp748, Zup1, Eif2d, F730035M05Rik,
Trim26, BC037034, Mterf3, Ube2e1, 4732491K20Rik, Mllt1, Exosc4, Hccs, Cstpp1, Dctn3, Brk1, Enkd1, Dnph1, Haus6, Zfp455, Xrn1, Gla, Tcof1, H3f3b, Ranbp1, Ppara, Rsl1d1, Castor2, Ier3ip1, Chchd7,
Gpkow, Slc38a12, Znrd2, Samm50, Ttc38, Pacrg, Mettl2, Cdc25b, 2310001K24Rik, Dqx1, 2900009J06Rik, Mrpl49, Srm, Secisbp2l, Ndfip2, Pdcl3, Hdhd2, Uvrag, Atp23, Saxo2, Fnbp4, Mtcp1, Slc9a1, Nsun5, Ndufs6,
Akirin1, Lage3, Trip4, Emc10, Babam1, Zfp87, Ep300, Tsen54, Rnf215, Zmym3, Zfp953, Myg1, Ube2c, Cox5a, Phb1, Atp6v1f, Mir212, Scfd1, Tmem214, Rpap3, Thoc5, Vrk1, Rplp2, Zfp763, Snapin,
Ggh, Hes6, Ids, Gpr107, Nbeal1, Tomm22, Dnal4, Stau2, Eif2b1, Hormad2, Med11, Dctn2, Aip, Wdr90, Bid, Dnajc9, Cep76, Zfp790, Atp6v0c, Garin5a, Tapbp, Nsl1, Dynlt1b, Ppil4, Rundc1,
Hmgxb3, Pet117, Uap1l1, BC029722, Tmem59, Ddx20, Adgrv1, Eif2ak1, Kctd5, Iqcc, Marchf5, Fastkd3, Ube2v1, Sar1b, Gatd3a, Dmtf1, Pcnp, Parp10, Rpl41, Spag9, Vma21, Cldn34c1, Slc27a4, Adck2, Lrrc49,
Zfand1, Drc7, Cep192, Zfp369, Dnajb6, Smpd4, Uck1, Gtf3a, Tmed3, Nme3, Spata24, Mfsd1, Mrpl28, Hdac2, Exosc3, Pla2g15, Blvra, Gmeb2, Rprd2, Dxo, L2hgdh, Hadhb, Aqp11, Def6, Cxxc1,
Slf1, Zfp7, Orc3, Smarcd1, Acox3, Mdh2, Polr3h, Dnaaf4, Elmod2, Dnajb1, Ccz1, Kifbp, Rad51, Pex6, Top3a, Skp2, Eme2, Zfp182, Fpgs, Jrk, Mrtfb, Snrpb, Bin2, Zfp184, Cebpzos,
Irf2bpl, Tmem167, Qtgal, Zfp606, Ivd, Zfp747l1, Wdr33, Phf7, Zfp281, Cdadc1, Terf2ip, 1500015A07Rik, Fbxo25, Cchcr1, Poldip2, Dpcd, Tusc2, Gtf2h1, Ing2, Psmc4, Cdc42se1, Dpm2, Lrrc14, Atad3aos, Klhl17,
Slc37a3, Zfp759, Mrpl45, Tor1b, Rpl30, Park7, Dapk3, Rragc, Ttc14, 6330418K02Rik, Zfp420, Ndufv2, Prpf38b, Dcun1d2, Rwdd1, Tmem97, Vamp1, Vps26c, Magt1, Dnm1l, Pithd1, Nubpl, Zfp593, Psmg3, Mrps35,
Rtn3, Commd10, Tmem60, Dxz4, 4933421O10Rik, Mcrip2, Trappc4, Rbmx2, Pgpep1, LOC100503496, Rnmt, Sugt1, Tmem256, Pop4, 4833420G17Rik, Nup85, Gga3, Tyw2, Rprd1b, Copg1, Zbtb39, Ankrd16, Them4, Fndc3a, Tma16,
Lin9, Psen2, Smim11, Tiprl, Rnf4, Zfp119b, Grcc10, Snhg9, Med9, Bax, Lrguk, Jtb, Rpap1, Cdkal1, Tfpt, Zfp101, Tha1, Kif20a, Kcnq1ot1, Trim33, Mrpl2, Dhps, Pdia6, Akr1c13, Brwd1,
Mcfd2, Eif4a3, Supt7l, Arl1, Cyb5b, Hax1, Mrpl58, Atp9b, Dusp12, Mdc1, Ndufa10, Srrm2, Tjap1, Cdk7, Ube3c, Hmmr, Fbxo42, Ncbp2, Abt1, Pcgf6, Zfp62, Zfp251, Polr2f, Rps29, Zfp473,
Senp7, Ldah, Trmt1, Ppfia1, Dis3l2, Fundc2, Luc7l2, Ap2b1, Fam220a, Mapkapk5, Itpkb, Trappc2l, 1700102H20Rik, Sdhaf1, Commd9, Mrpl12, Tmem234, Mrpl44, Katnip, Acot9, Pdss2, BC052040, C87436, 4833418N02Rik, Tmx3,
Ccdc59, Ppcdc, Zfp580, Vps53, Vps16, Plekha3, Ttc7, Ankfy1, Washc2, Lipe, Bub3, Tmem134, Mib2, Zfp688, Gpalpp1, Ascc3, Lrrc57, Snx13, Xpa, Tchp, Ddb2, Mrps27, Zfp933, 2700049A03Rik, Nkiras2,
Ripk3, Samd9l, Rdh12, Gnptg, Coa7, Eml2, Rgs19, Ttc4, Mrps2, Lmf1, Cox7a2, Btrc, Zfp994, Cdkl4, Ppia, Thap11, Washc5, Akap11, Ccdc87, 1810062O18Rik, Snip1, Srp14, Tulp3, Epm2aip1, Kat5,
Zfp12, Mir2861, Bbs1, Ints4, Dcaf17, Umad1, Vapb, Slc35a1, Ubr5, Dnajc28, Haus1, Enox2, D330023K18Rik, Atg4b, Spryd4, Otud6b, Tab3, Wbp4, Chek2, Pdxk-ps, Mob4, Arhgap4, Atf4, BC031361, C920009B18Rik,
Ssr2, Rmnd5a, Sec23ip, Bbof1, Wdr59, Cox19, Ercc4, Rabac1, Kat7, Cyc1, Zfp579, Brca2, Zfp280d, Ube4a, Wdr81, Ccdc43, Klhl8, Arhgap45, Mnat1, 3110001I22RIK, Rad18, Ccdc134, Ppp6r1, Mpi, Six2,
Gm9776, Acot13, Rpusd4, Gpatch11, Recql5, Nsrp1, Trp53bp1, Dctn1, Gtf3c3, Brd10, Gaa, Med28, Atp6v0a2, Chlsn, Top3b, Arl14ep, Cgas, Apeh, Brf2, Chpf2, Gcdh, Ngly1, Rabep1, Kif24, Pdcd10,
Gba2, Nup50, Cdc25c, Tbccd1, Ap5z1, Trappc1, 2610035D17Rik, Ciao3, Txndc15, Wbp1, Gm2518, Thop1, Ndufa12, Ube2d2a, Trappc8, Golga4, Anxa4, Wars1, Mtpap, Fahd1, Fmr1, Ppp4c, Ppp1r12b, Atp6v0a1, Cdk11b,
Ndufb7, Ap4b1, Zfp13, Elk1, Harbi1, Zfp672, Ndufa5, 1110038F14Rik, Timm29, Pdzd11, Hdlbp, Sephs2, Prkab1, Kat2a, Zfp747, Mrm2, Coq8b, Rbm10, Selenoi, Cuta, Dpm3, Ghdc, Mtif3, 1700001G11Rik, Sema6b,
Ubxn6, Zc3h14, Cct6b, Bbs5, Ppil3, Camk2g, Ptrh2, Matcap2, Cdk5rap1, Cep295, Prpf6, Zfp418, Cpsf2, Pdcd6, Zfp60, Dnajc18, Ywhab, Casc3, Dpf2, Hexb, Taf3, Ankrd9, Rmnd1, Fahd2a, Gm12191,
Blmh, Ppig, Skic3, Decr2, Slc25a53, Cfap68, Bet1, Slc68a1, Atg4c, Gm4890, Mgat2, Endov, Fgd3, Armc10, BC056474, Rbm6, Gpx4, Ddx24, Rabl2, Mlx, Brdt, M6pr, Bsg, Shmt1, Ctnnb1,
Mir3077, Ddx19a, Mtmr2, Lsm5, Ctu2, Mcts1, Arpc1a, Sco2, Gm5129, Ndufa1, Thada, Sdhd, Sp2, Slc16a13, Dnal1, Haus2, A630089N07Rik, Catsper2, Rpsa, Ubxn8, Ramac, Polr1has, Zfp729a, Abcf1, Stoml2,
Ift38, Rab5b, Sil1, Scai, Ncaph, Trappc13, Rbbp9, Tmed7, Scp2, Ctdsp2, Rock2, Dhx33, 1110065P20Rik, Chrac1, Dffb, Zfp169, Trim28, Fam76a, Esrra, Prpf31, Zfp1, Plekhj1, Ptk2b, Cenpk, Trim35, Trir,
Cdc37, 4930502E09Rik, Trmu, Ccndbp1, Mrps10, Gm5475, Grk6, Abi1, Nt5c3, Usp38, Arhgap26, AK010878, Mir5133, Mis18a, Clns1a, Mzt2, Ptpn2, Zfp574, Usp28, Zkscan3, Pdcd7, Tmed9, Pdk2, Ppih, Cox20,
Gfus, Itpa, Zbed4, Unc93b1, Snapc1, Macroh2a1, Phf14, Armc7, Cyp4f41-ps, Pigyl, Dhdds, Actr1b, Faap100, Psma6, 2310033P09Rik, Pglyrp2, Zfc3h1, Sf3a1, Fbxl18, Snrk, Atox1, Rps19bp1, Lsm7, Mrpl14, Tmem184b,
Rev3l, Stmn1, Ikbke, Ccar2, Xrcc1, Frs3, Edc4, Rab21, Ddx23, Bcap31, Kdelr2, Kdm5b, Lyrm2, Dlec1, Gpn1, Vmn2r29, Drap1, Zfp653, Rdh14, Timm44, Rps8, Atp6v1h, Smarca5, Cenpi, Lsg1,
Manf, Capns1, Mfn1, Smu1, Actr6, Ptpa, 9330151L19Rik, Entpd5, Spg11, Fam3a, Herc4, Zcchc10, Nit1, Klhl18, Rad50, Ccdc32, Cpsf1, Gmnn, Dnajc30, Haus5, Bltp1, Incenp, Rnf103, Flii, Ppp2r5e,
Ddx41, Nicn1, Tmem160, Snhg20, Enpp4, Anapc13, Mettl25, Zfp346, Zfp90, Zfp335, Cpsf4, Mims1, Acsf3, Mau2, 2900060B14Rik, Cops9, Cbll1, Iqgap3, Rbm18, Zmym1, Napg, Hdhd5, Rwdd4a, Wasf2, Tsen2,
AW011738, Supt16, Noazfp, Rae1, Rrs1, Fktn, Spef1, Prpf4b, Pet100, Fis1, Mogs, Vwa5a, Shkbp1, Ppp4r3b, Rpa2, Slc7a6, Trmt10b, 1700096K18Rik, Slc30a5, Hsd17b8, Vps37a, Taf8, Zfp974, Slc35a2, Was,
Bacc1, Haus8, Kif3b, Rab26os, Ier3, Pus3, Phrf1, Pex7, Kxd1, Zfand2a, Katnal1, Zfp456, Actg1, Higd2a, Hps6, Esf1, Rec114, Anapc5, 8430429K09Rik, Hsp90ab1, Tmem218, Gemin7, Cpt2, Spata2, Atl2,
Ppp1r16a, Chchd5, Pitpna, Ranbp3, Pdap1, Tfdp2, Rtraf, Ndufb6, Rad54l2, Dnm2, Uba52, Pisd-ps2, Gm14326, Ranbp10, Psmb7, Arsk, Smc3, Arl5b, Jmjd8, Amz2, Dtl, Bola3, Plbd2, Dnajc17, Cox6b1,
2810013P06Rik, Mydgf, Strn, Dennd6b, Sbno2, Klhl11, Zfp316, Pim3, Rcbtb1, Cep78, Mrps16, Psmd3, Tut1, Nrf1, Coasy, Tmed4, Exosc6, Nop2, Trmt5, Map2k3, Glod4, Tomm7, Srrm1

Set: HCFC1 MEL cell line mm9
